Organism: Xenopus tropicalis
Source: Gene Ontology annotations
Aspect: biological process
Evidence codes: IBA biological aspect of ancestor

Genes annotated directly (2):
- commd1 (copper metabolism domain containing 1): involved in, IBA
- gopc (golgi-associated PDZ and coiled-coil motif containing): involved in, IBA

GO term: negative regulation of protein localization to cell surface
Any process that stops, prevents, or reduces the frequency, rate or extent of protein localization to the cell surface.
Identifier: GO:2000009
Synonyms: negative regulation of protein localisation at cell surface; negative regulation of protein localization at cell surface
Parent terms: is a negative regulation of protein localization; is a regulation of protein localization to cell surface
Regulates: negatively regulates protein localization to cell surface
